Leber congenital amaurosis 10
Drosophila melanogaster, Alliance of Genome Resources disease annotations

A Leber congenital amaurosis that is characterized by severe infantile-onset cone-rod dystrophy with high hyperopia and severe ERG abnormalities and has material basis in mutation in the CEP290 gene on chromosome 12q21.32.

Identifier: DOID:0110291
Synonyms: LCA10
Parent terms: is a monogenic disease; is a Leber congenital amaurosis
Evidence codes: IEA electronic annotation

Associated genes (1):
- Cep290 (Centrosomal protein 290kDa): implicated via orthology, IEA based on CEP290 (Hsa), Cep290 (Mmu)
